Organism: Xenopus tropicalis
Source: Gene Ontology annotations
Aspect: biological process
Evidence codes: IBA biological aspect of ancestor; IEA electronic annotation

Genes annotated directly (5):
- nrp1 (neuropilin 1): acts upstream of or within, IEA
- nrp2 (neuropilin 2): acts upstream of or within, IEA
- vegfa: involved in, IBA
- vegfb: involved in, IBA
- vegfd: involved in, IBA

GO term: vascular endothelial growth factor signaling pathway
The series of molecular signals initiated by vascular endothelial growth factor (VEGF) binding its receptor on the surface of the target cell, and ending with the regulation of a downstream cellular process, e.g. transcription.
Identifier: GO:0038084
Synonyms: vascular endothelial growth factor signalling pathway; VEGF signaling; VEGF-activated signaling pathway
Parent terms: is a cell surface receptor protein tyrosine kinase signaling pathway; part of cellular response to vascular endothelial growth factor stimulus
